Organism: Candida dubliniensis CD36
Source: Gene Ontology annotations
Aspect: cellular component
Evidence codes: IEA electronic annotation

Genes annotated directly (1):
- GIN4 (protein kinase): part of, IEA

GO term: Cdr2 medial cortical node complex
A megadalton-sized complex at the medial cortex organized as an oligomeric core of SAD family protein kinases involved in cell size-dependent localization and phosphorylation of Wee1 during interphase.
Identifier: GO:0110115
Synonyms: interphase cortical node; interphase node
Parent terms: is a protein kinase complex; part of medial cortical node
